Organism: Homo sapiens
Source: miEAA, miRWalk GO mature

microRNAs (3):
hsa-miR-192-5p, hsa-miR-215-5p, hsa-miR-26a-5p

microRNA set: GO0016758 transferase activity transferring hexosyl groups
